Organism: Homo sapiens
Source: Human Protein Atlas

Genes (5):
FTMT, FTHL17, FTH1, FTL, FXN

Gene class: Iron storage
